Organism: Homo sapiens
Source: Enrichr library Rare Diseases AutoRIF ARCHS4 Predictions
Set type: genes associated with a disease
Resource: https://amp.pharm.mssm.edu/geneshot/

Genes (200):
ABL1, ACTN1, ACTN4, ADAM15, AKT1, AKT1S1, ANAPC2, ANKRD52, ANXA11, AP3D1, APH1A, ARHGEF17, ATN1, ATXN7L3, BAG6, BCAR1, BCL9L, BLTP2, BOK, CANT1, CAPN1, CAPN2, CAPNS1, CARM1, CAVIN1,
CD151, CD81, CDC42BPB, CDC42EP1, CENPB, CEP170B, CHMP4B, CHPF, CHPF2, CIC, CLPTM1, CLTB, CLUH, CNOT12, CTNNA1, CTNND1, DAB2IP, DAG1, DAPK3, DNM2, DVL3, ECE1, EHD2, EIF4G1, EPS8L2,
ERF, ERGIC1, ESRRA, EXT1, FAM120A, FGFRL1, FKBP10, FLII, FLNA, FLNB, FURIN, GAK, GALNT2, GANAB, GAS6, GBF1, GIPC1, GNA11, GNB2, GNG12, GPC1, GPR107, GRINA, H6PD, HDLBP,
INF2, INPPL1, INTS1, ITGB1, ITGB5, ITPR3, JUP, KDM5C, KIAA2013, KIF1C, KIRREL1, KLF16, LAMB1, LAMB2, LAMC1, LAMP1, LASP1, LMNA, LRP10, LRP5, LRRC59, MAFK, MAN1B1, MGAT4B, MINK1,
MMP14, MOGS, MPRIP, MRC2, MVP, MYH9, MYO1C, MYO1D, MYOF, NACC1, NAGLU, NBL1, NCOR2, NDST1, NELFB, NFE2L1, NHSL3, NIBAN2, NUCB1, P4HB, PARVA, PCNX3, PHRF1, PIEZO1, PKP3,
PLCB3, PLEKHM2, PLOD1, PLXNA1, PLXNB2, PNPLA6, POFUT2, PPARD, PPP1R12C, PRKCSH, PRRC2A, PTPN23, PXDC1, PXN, RAB11FIP5, RAB35, RAD23B, RAI1, RHBDF1, RHOC, RPS6KA4, RRBP1, RUSF1, RXRA, SBF1,
SCAF1, SCRIB, SDF4, SEC16A, SEC61A1, SELENON, SERINC2, SERPINH1, SH3PXD2A, SHC1, SKI, SLC12A4, SLC27A4, SLC38A10, SLC39A7, SLC4A2, SLC9A1, SMG5, SMTN, SNX33, SORBS3, STRN4, SUPT6H, SURF4, SYDE1,
SZRD1, TAOK2, TBC1D9B, TFE3, TIMP2, TLN1, TMBIM1, TMEM127, TMEM184B, TMEM250, TMEM259, TMEM63B, TNFRSF12A, TNRC18, TPD52L2, TPM4, TRAF7, TRIM8, U2AF2, UPF1, WDR1, ZC3H7B, ZDHHC5, ZNF865, ZSWIM8

Set: Exstrophy of the bladder
